Organism: Homo sapiens
Source: ChEA3 tissue library, cervix
Content: genes co-expressed with the factor in samples of this tissue

Co-expressed genes (300):
NAB2, ZNF775, PLSCR4, KIAA0930, CH507-9B2.1, ENOX2, LDAF1, FAM171B, LRP3, DOK1, RARRES2, GDE1, NUDT4B, NUDT4P2, PMF1-BGLAP, KIF3B, SMPD1, ENKD1, TCEA3, RNF122, NT5C3B, SHANK1, LRRC27, FBXL17, ARL8A,
UBALD2, ASPRV1, DGCR6L, NTNG2, RP11-717K11.2, ABC13-48559800H2.1, ZNF385D, TBPL1, ZNF836, KDSR, ZNF792, RP11-29H23.5, PIAS4, KCNMB4, ROR1, SAP30L, MTX1LP, RP11-475E11.9, PLAG1, HMGB3P24, IRX2, RPL7AP66, GNRHR2P1, GAPDHP68, WASL,
RP11-1021N1.1, USF1, CASP6, RP11-788M5.3, CCL26, SYCE1L, ATP5MC2P4, BFSP1, USP27X, BCLAF1P2, CDH11, TPI1P1, HABP2, GLDN, OR2A2, ODAD3, HMGN1P16, CBX3P9, DNAJB5P1, KRT18P36, CT45A8, ACVR1, RNF5P1, MYADML, RP11-638L3.4,
CT45A9, ZNF683, CCNG2, SNX8, DOK7, RP1-203P18.1, FOXJ1, PCDHGB6, MEMO1, SLC22A2, ZNF697, GNPTAB, LMO3, PDILT, PRMT2, GRIA4, CDH4, NKX3-1, F8A2, RPSAP6, HTATSF1P1, AC002310.17, TRIM67, CTD-2062F14.2, GNG3,
RP11-350G24.2, SIX3, RP11-820K3.2, AC091493.1, ADRB1, PPP3CA, LRRC4C, RP5-928E24.4, CDKL1, DPF3, TPM2, SLITRK4, TMEM240, RP11-325O24.5, NOVA1, SIRT6, FOXB1, CLDN11, AASS, GDF5, RILP, APOBEC3C, NOG, CDH13, TSHZ1,
PAK5, SHROOM1, RBM43, MEX3C, CPEB1, KLHDC1, DCAKD, AAMP, RPS3AP46, PRR15L, ZNF511, AC005086.2, MUC17, CABLES1, CTD-2521M24.13, MOV10L1, RPS2P45, GLRA1, CYB5R3, ADAM5, OPRK1, NOX4, PPIL6, QDPR, SERAC1,
RAB5C, SLC26A4, SPATA4, SGF29, TLK1, ATOH8, DBN1, UBTFL11, STAT6, IPO8P1, BICRAL, POU2F3, SOX4, MIGA1, IL1RAPL1, CD3G, ZNF66, ARHGAP44, CDH7, MYO3B, DNAL4, CELF5, OTUD7A, HRAS, SAP30,
LMTK3, AC008686.1, CACNA1E, CRYAB, ENPP1, ITGAD, HNF1B, TMEM263, GCM1, RIN2, ISOC2, ADAMTS18, KBTBD7, TBR1, EFNA3, EPDR1, TSPAN17, AC083899.1, B9D2, SH3GL3, TRIM32, PRKG2, CALHM1, RP11-266L9.1, PDK2,
BAP1, VASN, SLC25A48, ELAVL3, FOXP2, LLNLF-187D8.1, TSPOAP1, TNNC1, CSK, PIP4K2C, FKBP9P1, FAM149A, RND2, CAP2, BAG4, BICC1, KLK2, ANO10, RNASEH1, MS4A4E, SP2, UBTD1, LCA5, ALDH1B1, BOC,
PAX5, ANKRD13D, DOK2, LOX, KCNT1, RP11-362F19.2, DCLRE1C, AP1S1, AC013470.6, AMER3, THAP8, NIFKP4, ADI1, KLK7, TPM4, GPM6B, PPP3R1, ABC7-42418200C9.1, PSG2, MED15P9, MAP2K2, CNGB1, ZC3H4, GNA11, TFAP2C,
RP11-349N19.2, KXD1, SNAPC3, STBD1, EMCN, RP11-977G19.10, IFT81, CYP39A1, EVA1B, GPR35, SPATA2L, DAAM1, CT55, NOVA2, UBE2E3, RP11-288C17.1, ZNF514, PALLD, CHMP4B, C9orf78, ZMYND11, KAT5, SEC24D, CTD-2165H16.3, MEX3B,
RANBP9, TEAD2, RP11-345J4.3, DDRGK1, ZBTB4, LIMK1, VAMP2, BRD3, NFKBIB, CCNC, EIF4BP7, BTBD7P1, RTN4, RBMX2, LYPD4, ITFG1, RAB12, DAPL1, HTATSF1, SYCP3, HOMER3, LRRC42, RP4-569D19.5, BCL10, PKIA

Transcription factor: GATA6 (GATA binding protein 6)
